# Regulation of Interleukin-1 Production (GO:0032652)

Organism: Homo sapiens
Source: Enrichr library GO Biological Process 2026
Set type: genes annotated to a Gene Ontology biological process
Resource: http://www.geneontology.org/

Genes (17):
ORM2, FOXP1, HMGB1, CCR7, F2R, GSDMD, GAS6, SAA1, MEFV, TLR4, SIRPA, TMED10, ANXA1, IL10, ORM1, CEACAM1, NLRP12
